Organism: Homo sapiens
Source: ChEA3 tissue library, colon
Content: genes co-expressed with the factor in samples of this tissue

Co-expressed genes (300):
NXF2 DLX5 SCGB1D2 NXF2B CALML3 OBP2B SP9 KRT6A H2BC14 TENT5D AC012512.1 RP11-627D16.2 AC023347.2 CPSF4L CPLX2 NKD1 H3C11 RP11-432M8.21 DLGAP1 CA8 H1-9P OBP2A LHFPL1 RP11-432M8.19 KREMEN1
H2AC16 AC119403.1 H4C14 RP1-81D8.4 PRDM13 INHBB HES6 RP11-315O8.1 NME1P1 H3C12 RAP2A SERF1AP1 DNAH9 CHRNB2 FGF19 HTR2C CYCSP6 GABRA3 FZD1 ASPSCR1 ADAMTS18 HORMAD1 FGF20 POU3F2 PCDHA3
RP5-1059H15.1 ATP6V0A4 CILK1 SPANXC H2AC14 MORC1 FOXI1 H4C13 CNTN1 HMGN1P16 AC074290.1 MYCN H1-5 AQP4 RPL7AP28 H2BC10 GPR155 BEX5 ALK DACT1 H3C13 SOX14 RP11-293G6__B.8 TOP2A PCDHB3
KCNH8 H2AC15 ACP4 IBSP SCG2 H2BC21 SOX2 H2BC26 GSX1 H1-3 RP11-51L5.3 OXGR1 H3C15 H3C14 CXorf51B SNRPGP1 GMCL1P2 CBY2 TYRP1 CNTNAP5 C1GALT1C1L ID4 RASL11B NUF2 H2AC20
IGFL1 NUP155 HJURP H2AC21 CCT5 GNG4 PERP LPA MTND5P40 H2AC18 HMX3 CARS1P2 SH3BP4 HDGFP1 GRM8 MEPE MTUS2 VWA2 TARS1 WIF1 SRPK2 MYL6BP1 DEFA11P CST9LP2 TRIP13
SLC2A12 CEP72 NKX2-1 H2BC8 SP5 LYZL2 TMPRSS5 PCDHGB1 COPS8 SPAG5 RP11-672A2.7 MYT1 OPRD1 ERMN MALT1 PPP2R2C H2BC18 KRT75 C5orf46 BARD1 ESRRG SYT4 RPS3AP23 PTHLH CNTN5
MASTL IQCH RP11-51E20.1 CTA-444M12.3 DMRTA2 MTMR12 DHFR GJB1 TNFRSF19 RP11-471M2.4 DHFRP1 ADAMTS20 UCK2 KCNJ9 SEBOX AC016717.1 RP11-70K10.2 ZIC1 SLC18A1 XRCC5 H2BC1 CADPS2 H2AC8 H4C4 RPL39P6
POGK H2AC4 RPS3AP3 MSH6 DSG1 SLC16A12 FSTL5 WDR72 DNMT3B BMS1P10 HDLBP MSL3B CTB-1144G6.5 PRB3 H4C10P FZD10 SH3GL2 H2AC17 RP11-381E24.4 FOXQ1 RP3-344J20.1 KCNQ5 CANX RPL6P5 RP11-676B18.2
ADRB1 SP4 FMO6P CNOT9 MYO10 PTMA ISM2 AC020550.7 H2BC13 SPDL1 WNT10A CIT FAM204A SCG3 H2BC6 NEB AMOT CDK1 H4C11 KATNIP OFCC1 HAX1 TMEM198 SKA2 USP37
GMPR TSPAN5 DARS2 SKP2 KANK4 GPR37 TRAV41 NKD2 KIF19 HSDL1 HS3ST5 RPL37A TDRD5 CACNA1E MCM10 RAB39A MGAT5 FIRRM RP11-324E6.4 DSC3 BNIP3P6 SYP AC074338.5 DLL3 DCLRE1A
H4C1 DEFA8P KIF20A H2BC17 PLA2G12AP2 DDX52 DRD2 SET DTYMK LIN7A NAA30 BEST3 ADRA2C LENEP CTD-2104P17.1 CDK6 DLX6 PTTG1 CCDC43 RAD1 LIG3 UTP20 HMGN1P12 OR7E163P SGPL1
TRAM1L1 CCNA2 H2BC9 DHX8 PIMREG MEST ASB9 RPIAP1 NAB1 CCT3 MSX2 MKRN3 CHRNG HBS1L ICE1 H3C4 ALCAM RPE CCSER1 H3C10 MAP3K4 TRPM3 CSRP2 ATAD5 RP11-758M4.3

Transcription factor: LHX1 (LIM homeobox 1)
